Curated Gene Ontology annotations of one organism
Evidence codes: EXP inferred from experiment; IDA direct assay; IMP mutant phenotype; IPI physical interaction; ISS sequence or structural similarity

DNA-binding transcription activator activity (molecular function, GO:0001216)
- BFD1 (Bradyzoite-formation deficient protein 1): enables, IDA PMID:31955846

L-arginine transmembrane transporter activity (molecular function, GO:0061459)
- NPT1 (Arginine transporter 1): enables, IMP PMID:28205520; enables, IMP PMID:30742695

calcium ion binding (molecular function, GO:0005509)
- CEN2 (Centrin-2): enables, IMP PMID:32759683
- CEN1 (Centrin-1): enables, IDA PMID:32759683

glycerol channel activity (molecular function, GO:0015254)
- AQP (Aquaglyceroporin): enables, IDA PMID:14675763; enables, IDA PMID:16889642

identical protein binding (molecular function, GO:0042802)
- AQP: enables, IDA PMID:14675763

polyol transmembrane transporter activity (molecular function, GO:0015166)
- AQP: enables, IDA PMID:14675763

protein binding (molecular function, GO:0005515)
- TGME49_255260 (Apical membrane antigen AMA1): enables, IPI with UniProtKB:B6KV60 PMID:21778402
- RON2 (Rhoptry neck protein 2): enables, IPI with UniProtKB:S8GKS3 PMID:21778402

urea transmembrane transporter activity (molecular function, GO:0015204)
- AQP: enables, IDA PMID:14675763; enables, IDA PMID:16889642

water channel activity (molecular function, GO:0015250)
- AQP: enables, IDA PMID:14675763

cytoplasm (cellular component, GO:0005737)
- RON2: located in, EXP PMID:21347343

extracellular region (cellular component, GO:0005576)
- RON2: located in, EXP PMID:21347343

host cell plasma membrane (cellular component, GO:0020002)
- RON2: located in, EXP PMID:16244709; located in, EXP PMID:19247437; located in, EXP PMID:21347343

nucleus (cellular component, GO:0005634)
- BFD1: located in, IDA PMID:31955846

plasma membrane (cellular component, GO:0005886)
- NPT1: located in, IDA PMID:28205520

symbiont-containing vacuole membrane (cellular component, GO:0020005)
- MAF1a1 (Mitochondrial association factor 1 form a1): located in, EXP PMID:26920761

vacuolar membrane (cellular component, GO:0005774)
- AQP: located in, IDA PMID:20398214
- vtc2 (Vacuolar transporter chaperone complex subunit 2): located in, ISS

L-arginine import across plasma membrane (biological process, GO:0097638)
- NPT1: involved in, IMP PMID:28205520; involved in, IMP PMID:30742695

cell fate commitment (biological process, GO:0045165)
- BFD1: involved in, IDA PMID:31955846

entry into dormancy (biological process, GO:0097436)
- BFD1: involved in, IDA PMID:31955846

glycerol transmembrane transport (biological process, GO:0015793)
- AQP: involved in, IDA PMID:14675763; involved in, IDA PMID:16889642

polyol transmembrane transport (biological process, GO:0015791)
- AQP: involved in, IDA PMID:14675763

positive regulation of regulated secretory pathway (biological process, GO:1903307)
- CEN2: involved in, IMP PMID:28593938

symbiont-mediated activation of host MAPK cascade (biological process, GO:0141071)
- TGME49_230180 (Uncharacterized protein): involved in, EXP PMID:24043761

urea transmembrane transport (biological process, GO:0071918)
- AQP: involved in, IDA PMID:14675763; involved in, IDA PMID:16889642

water transport (biological process, GO:0006833)
- AQP: involved in, IDA PMID:14675763

Organism: Toxoplasma gondii ME49
